Gene list: aff3
Organism: Homo sapiens
Source: Harmonizome dataset GeneRIF Biological Term Annotations
Set type: biological term
Association: gene-biological term associations from literature-supported statements describing functions of genes
Measurement: association by literature curation
AF4/FMR2 family, member 3. This gene encodes a tissue-restricted nuclear transcriptional activator that is preferentially expressed in lymphoid tissue. Isolation of this protein initially defined a highly conserved LAF4/MLLT2 gene family of nuclear transcription factors that may function in lymphoid development and oncogenesis. In some ALL patients, this gene has been found fused to the gene for MLL. Multiple alternatively spliced transcript variants that encode different proteins have been found for this gene. [provided by RefSeq, Jul 2008] (NCBI Entrez Gene Database, 3899)

Genes (2):
- FRA2A
- AFF3 (ALF transcription elongation factor 3)
